# voltage-gated monoatomic anion channel activity

Organism: Gallus gallus
Source: Gene Ontology annotations
Aspect: molecular function
Evidence codes: IBA biological aspect of ancestor; IEA electronic annotation; ISS sequence or structural similarity

Enables the transmembrane transfer of an anion by a voltage-gated channel. An anion is a negatively charged ion. A voltage-gated channel is a channel whose open state is dependent on the voltage across the membrane in which it is embedded.

Genes annotated directly (7):
- A0A3Q2UC75: enables, IEA; IBA
- A0A8V0XEZ3: enables, IEA
- GPHRB (golgi pH regulator B): enables, ISS; IBA
- TMEM87B (transmembrane protein 87B): enables, IEA
- VDAC1 (voltage dependent anion channel 1): enables, IEA
- VDAC2 (voltage dependent anion channel 2): enables, IEA; IBA
- VDAC3 (voltage dependent anion channel 3): enables, IEA; IBA

Further genes annotated to more specific terms (8):
- CLCN2 (chloride voltage-gated channel 2)
- CLCNKB (chloride voltage-gated channel Kb)
- ANO1 (anoctamin 1)
- CLCN5 (chloride voltage-gated channel 5)
- ANO6 (anoctamin 6)
- CLCN1 (chloride voltage-gated channel 1)
- CLCN4 (chloride voltage-gated channel 4)
- CLCN6 (chloride voltage-gated channel 6)

Identifier: GO:0008308
Parent terms: is a voltage-gated monoatomic ion channel activity; is a monoatomic anion channel activity
Child terms with annotated genes: voltage-gated chloride channel activity (8)
